Disease: 5-oxoprolinase deficiency
Species: Homo sapiens
Database: Orphanet rare diseases and associated genes
Description: A very heterogeneous condition characterized by 5-oxoprolinuria.
Identifier: ORPHA:33572
Parent terms: is a Disorder of the gamma-glutamyl cycle

Associated genes (1):
- OPLAH (5-oxoprolinase, ATP-hydrolysing): disease-causing germline mutation(s), PMID:21651516 PMID:27477828
